# Calcium voltage-gated channel subunits (CACN)

Organism: Homo sapiens
Source: HGNC gene groups

Voltage-dependent calcium channels ( VDCC ) are a group of voltage-gated ion channels found in the membrane of excitable cells ( e.g., muscle, glial cells, neurons, etc.) with a permeability to the calcium ion Ca 2+. These channels are slightly permeable to sodium ions, so they are also called Ca 2+ -Na + channels, but their permeability to calcium is about 1000-fold greater than to sodium under normal physiological conditions. At physiologic or resting membrane potential, VDCCs are normally closed. They are activated ( i.e., opened) at depolarized membrane potentials and this is the source of the 'voltage-dependent' epithet. The concentration of calcium (Ca 2+ ions) is normally several thousand times higher outside of the cell than inside. Activation of particular VDCCs allows Ca 2+ to rush into the cell, which, depending on the cell type, results in activation of calcium-sensitive potassium channels, muscular contraction, excitation of neurons, up-regulation of gene expression, or release of hormones or neurotransmitters. Excessive activation of VDCCs is a major component of excitotoxicity, as severely elevated levels of intracellular calcium activates enzymes which, at high enough levels, can degrade essential cellular structures.

Calcium channel auxiliary gamma subunits (CACNG) (8):
- CACNG1 (calcium voltage-gated channel auxiliary subunit gamma 1)
- CACNG2 (calcium voltage-gated channel auxiliary subunit gamma 2)
- CACNG3 (calcium voltage-gated channel auxiliary subunit gamma 3)
- CACNG4 (calcium voltage-gated channel auxiliary subunit gamma 4)
- CACNG5 (calcium voltage-gated channel auxiliary subunit gamma 5)
- CACNG6 (calcium voltage-gated channel auxiliary subunit gamma 6)
- CACNG7 (calcium voltage-gated channel auxiliary subunit gamma 7)
- CACNG8 (calcium voltage-gated channel auxiliary subunit gamma 8)

Calcium voltage-gated channel alpha1 subunits (CACNA1) (10):
CACNA1A, CACNA1B, CACNA1C, CACNA1D, CACNA1E, CACNA1F, CACNA1G, CACNA1H, CACNA1I, CACNA1S

Calcium voltage-gated channel auxiliary alpha2delta subunits (CACNA2D) (4):
- CACNA2D2 (calcium voltage-gated channel auxiliary subunit alpha2delta 2)
- CACNA2D1 (calcium voltage-gated channel auxiliary subunit alpha2delta 1)
- CACNA2D3 (calcium voltage-gated channel auxiliary subunit alpha2delta 3)
- CACNA2D4 (calcium voltage-gated channel auxiliary subunit alpha2delta 4)

Calcium voltage-gated channel auxiliary beta subunits (CACNB) (4):
- CACNB2 (calcium voltage-gated channel auxiliary subunit beta 2)
- CACNB4 (calcium voltage-gated channel auxiliary subunit beta 4)
- CACNB1 (calcium voltage-gated channel auxiliary subunit beta 1)
- CACNB3 (calcium voltage-gated channel auxiliary subunit beta 3)

Identifier: HGNC group 253
Parent terms: subgroup of Voltage gated ion channels; subgroup of Calcium channels
Child terms with annotated genes: Calcium channel auxiliary gamma subunits (CACNG) (8); Calcium voltage-gated channel alpha1 subunits (CACNA1) (10); Calcium voltage-gated channel auxiliary alpha2delta subunits (CACNA2D) (4); Calcium voltage-gated channel auxiliary beta subunits (CACNB) (4)
